Organism: Macaca mulatta
Source: Gene Ontology annotations
Aspect: biological process
Evidence codes: IEA electronic annotation

Genes annotated directly (1):
- ACOT7 (acyl-CoA thioesterase 7): involved in, IEA

GO term: palmitic acid biosynthetic process
The chemical reactions and pathways resulting in the formation of palmitic acid.
Identifier: GO:1900535
Parent terms: is a long-chain fatty acid biosynthetic process
